TAB1 (Homo sapiens): relations recorded in curated interaction databases

TAB1 interacts with AARSD1 (IntAct/BioGRID) [PMID 28514442, 33961781]; AATK (IntAct/BioGRID) [PMID 28065597, 35384245]; ACAP3 (IntAct/BioGRID) [PMID 21900206]; AGO2 (IntAct) [PMID 17932509]; AGO3 (IntAct/BioGRID) [PMID 19167051]; ALKBH3 (BioGRID) [PMID 25944111]; ARAP1 (IntAct/BioGRID) [PMID 21900206]; ARHGAP11B (BioGRID) [PMID 32203420]; ARHGAP23 (BioGRID) [PMID 32203420]; ARHGAP36 (BioGRID) [PMID 32203420]; ARHGAP9 (BioGRID) [PMID 32203420]; ARHGEF16 (IntAct/BioGRID) [PMID 32203420]; ARRB2 (IntAct/BioGRID) [PMID 17620599, 25241761]; ASRGL1 (IntAct/BioGRID) [PMID 21900206]; B4GALT2 (BioGRID) [PMID 33961781]; BAG2 (IntAct/BioGRID) [PMID 25036637, 33961781]; BAP1 (BioGRID) [PMID 35446349]; BICD1 (BioGRID) [PMID 28718761]; BICD2 (BioGRID) [PMID 28718761]; BIRC3 (IntAct/BioGRID) [PMID 23524849]; BIRC7 (BioGRID) [PMID 11865055]; BMPR1A (HPRD) [PMID 9663660]; BRD4 (BioGRID) [PMID 31239290]; BST2 (BioGRID) [PMID 23221546]; C6orf141 (IntAct/BioGRID) [PMID 28514442].
TAB1 interacts with C9orf78 (IntAct/BioGRID) [PMID 21900206]; CALM2 (IntAct) [PMID 14743216]; CAMK2A (BioGRID) [PMID 33961781]; CAPZB (BioGRID) [PMID 35271311]; CARD11 (IntAct/BioGRID) [PMID 21900206]; CARD8 (IntAct/BioGRID) [PMID 26186194, 28514442]; CARNMT1 (IntAct/BioGRID) [PMID 26186194, 28514442, 33961781]; CASP6 (IntAct/BioGRID) [PMID 21900206]; CCDC102B (IntAct/BioGRID) [PMID 28514442]; CCL22 (IntAct/BioGRID) [PMID 28514442]; CD274 (BioGRID) [PMID 36376293]; CDC37 (BioGRID/HPRD) [PMID 14743216, 33961781, 35831314]; CDCA5 (BioGRID) [PMID 31010829]; CDK3 (BioGRID) [PMID 36736316]; CDK5RAP3 (BioGRID) [PMID 21988832]; CDK7 (BioGRID) [PMID 36042349]; CFAP300 (BioGRID) [PMID 26186194]; CFL1 (IntAct/BioGRID) [PMID 21900206]; CFTR (IntAct) [PMID 36012204]; CKB (IntAct/BioGRID) [PMID 21900206]; CNTROB (IntAct/BioGRID) [PMID 26638075]; CORO1A (BioGRID) [PMID 21988832]; CRYBB3 (IntAct/BioGRID) [PMID 28514442]; CS (HPRD) [PMID 14743216]; CTBP1 (IntAct) [PMID 31041561].
TAB1 interacts with CYB5A (IntAct/BioGRID) [PMID 28514442]; CYLD (BioGRID) [PMID 27591049]; DBN1 (IntAct/BioGRID) [PMID 21900206]; DDX39B (BioGRID) [PMID 35973989]; DIABLO (BioGRID) [PMID 32877691]; DNAJA1 (IntAct) [PMID 14743216]; DNAJC7 (IntAct) [PMID 14743216]; DUSP14 (BioGRID) [PMID 29920217]; DVL2 (IntAct/BioGRID) [PMID 27107012]; EGFR (IntAct/BioGRID) [PMID 18271526, 24658140, 25402006, 31980649, 35384245]; EGLN3 (IntAct/BioGRID) [PMID 26972000]; EMILIN1 (IntAct/BioGRID) [PMID 28514442, 33961781]; ENTR1 (BioGRID) [PMID 29395067]; EPRS1 (IntAct/BioGRID) [PMID 21900206]; ERBB4 (IntAct/BioGRID) [PMID 28065597]; ESR1 (BioGRID) [PMID 33731348]; ESR2 (BioGRID) [PMID 29509190]; EZR (IntAct/BioGRID) [PMID 29568061]; F10 (BioGRID) [PMID 33961781]; F2R (BioGRID) [PMID 26391660]; FADD (IntAct/BioGRID) [PMID 21900206]; FAM120C (BioGRID) [PMID 29395067]; FARP1 (BioGRID) [PMID 32203420]; FBXO42 (BioGRID) [PMID 31549767]; FKBP5 (BioGRID/HPRD) [PMID 14743216, 35831314].
TAB1 interacts with FN1 (BioGRID) [PMID 21988832]; GANAB (IntAct/BioGRID) [PMID 28514442]; GGT1 (BioGRID) [PMID 33961781]; GIT1 (IntAct/BioGRID) [PMID 21900206]; GRB2 (IntAct/BioGRID) [PMID 21706016]; GRK5 (BioGRID) [PMID 22952844]; HAPSTR1 (BioGRID) [PMID 35776542]; HDAC2 (BioGRID) [PMID 30737378]; HNRNPR (IntAct/BioGRID) [PMID 21900206]; HSP90AA1 (IntAct/BioGRID/HPRD) [PMID 14743216, 19875381]; HSP90AB1 (IntAct/BioGRID/HPRD) [PMID 14743216, 35831314]; HSPA1A (BioGRID) [PMID 33961781]; HSPA1B (BioGRID) [PMID 33961781]; HSPA1L (IntAct/BioGRID) [PMID 14743216, 25241761]; HSPA4 (IntAct) [PMID 14743216]; HSPA4L (IntAct) [PMID 14743216]; HSPA5 (IntAct/BioGRID) [PMID 14743216, 36042349]; HSPA6 (IntAct) [PMID 14743216]; HSPA7 (BioGRID) [PMID 33961781]; HSPA8 (IntAct/BioGRID) [PMID 14743216, 28514442, 33961781]; HSPA9 (IntAct) [PMID 14743216]; HSPBP1 (IntAct/BioGRID) [PMID 28514442]; IFI16 (BioGRID) [PMID 31665637]; IFI35 (BioGRID) [PMID 33961781]; IKBKB (BioGRID) [PMID 18316610].
TAB1 interacts with IKBKG (IntAct/BioGRID) [PMID 23986494, 30561431]; IRAK1 (IntAct) [PMID 12242293, 14743216]; ISG15 (BioGRID) [PMID 34599178]; ITCH (BioGRID) [PMID 25714464]; ITSN2 (BioGRID) [PMID 32203420]; KCNE3 (BioGRID) [PMID 33961781]; KIFC2 (IntAct/BioGRID) [PMID 21900206]; KLHL10 (IntAct/BioGRID) [PMID 28514442]; LAP3 (IntAct/BioGRID) [PMID 21900206]; LATS1 (BioGRID) [PMID 35941108]; LCMT1 (IntAct/BioGRID) [PMID 21900206]; LGALS7 (IntAct/BioGRID) [PMID 32296183]; LGALS7B (IntAct/BioGRID) [PMID 32296183]; LNX2 (IntAct/BioGRID) [PMID 27107012]; LZTS2 (BioGRID) [PMID 29395067]; MAGED1 (BioGRID) [PMID 24947323]; MAMDC2 (BioGRID) [PMID 26186194]; MANSC1 (IntAct/BioGRID) [PMID 28514442]; MAP2K6 (HPRD) [PMID 16845370]; MAP2K7 (IntAct/HPRD) [PMID 18286207]; MAP3K1 (BioGRID) [PMID 25260751]; MAP3K7 (BIND/IntAct/DIP/BioGRID/HPRD) [PMID 8638164, 9878061, 10702308, 10838074, 12242293, 12429732 and 37 more]; MAPK11 (IntAct/BioGRID/HPRD) [PMID 11847341, 25241761]; MAPK12 (BioGRID) [PMID 12429732]; MAPK14 (BIND/IntAct/BioGRID/HPRD) [PMID 11847341, 12429732, 12829618, 17126905, 21900206, 25241761 and 2 more].
TAB1 interacts with MAPK8 (IntAct/HPRD) [PMID 18286207]; MAPK8IP1 (IntAct/BioGRID/HPRD) [PMID 18286207]; MAPKAPK5 (IntAct/BioGRID) [PMID 21900206]; MAPT (IntAct) [PMID 35063084]; MCM2 (BioGRID) [PMID 25963833]; MDM2 (BioGRID) [PMID 23934659]; MEX3B (BioGRID) [PMID 29395067]; MIB1 (BioGRID) [PMID 31462741]; MICAL1 (IntAct/BioGRID) [PMID 21900206]; MON1A (IntAct/BioGRID) [PMID 21900206]; MORF4L1 (BioGRID) [PMID 21903422, 33961781]; MORF4L2 (BioGRID) [PMID 21903422, 33961781]; MOV10 (BioGRID) [PMID 22658674]; MTG2 (IntAct/BioGRID) [PMID 21900206]; MTMR8 (BioGRID) [PMID 27432908, 28675297]; NAIP (BioGRID) [PMID 11865055]; NFX1 (BioGRID) [PMID 31059266]; NOTCH1 (IntAct/BioGRID) [PMID 23022380]; NPM1 (BioGRID) [PMID 23402259]; NR2C2 (BioGRID/HPRD) [PMID 14743216, 22158122]; NR4A1 (BioGRID) [PMID 33087562]; NUDCD1 (IntAct) [PMID 29021621]; NUDCD2 (BioGRID) [PMID 32665550]; NXF1 (BioGRID) [PMID 22658674]; NXPH3 (IntAct/BioGRID) [PMID 21900206].
TAB1 interacts with OCRL (BioGRID) [PMID 32203420]; OGT (IntAct/BioGRID) [PMID 22307082, 27505673, 32994395]; PAGE4 (BioGRID) [PMID 32698014]; PARK7 (IntAct/BioGRID) [PMID 29128334]; PCDH20 (IntAct/BioGRID) [PMID 28514442]; PCDHGB4 (IntAct/BioGRID) [PMID 28514442]; PDCD6IP (IntAct/BioGRID) [PMID 21900206]; PHACTR3 (IntAct/BioGRID) [PMID 21900206]; PHC2 (IntAct/BioGRID) [PMID 21900206]; PLEKHA4 (BioGRID) [PMID 31091453]; PML (BioGRID) [PMID 34795231]; POLDIP2 (IntAct/BioGRID) [PMID 21900206]; POLR3D (IntAct/BioGRID) [PMID 21900206]; PPP1R7 (IntAct/BioGRID) [PMID 21900206]; PPP2CB (BioGRID) [PMID 21988832]; PPP2R1A (BioGRID) [PMID 21988832]; PRKAR1A (IntAct/BioGRID) [PMID 21900206]; PRKCZ (BioGRID) [PMID 29491746]; PRKN (BioGRID) [PMID 35509820]; PRMT1 (BioGRID) [PMID 34728620]; PRMT2 (BioGRID) [PMID 26186194]; PSMC3 (IntAct/BioGRID) [PMID 28514442]; PSMD14 (BioGRID) [PMID 30745168]; PTGES3L-AARSD1 (IntAct/BioGRID) [PMID 28514442, 33961781]; PTPMT1 (IntAct/BioGRID) [PMID 21900206].
TAB1 interacts with PTPRH (BioGRID) [PMID 28675297]; RAB1B (IntAct) [PMID 32227113]; RAB8A (IntAct) [PMID 32227113]; RACGAP1 (BioGRID) [PMID 32203420]; RARA (BioGRID) [PMID 23402259]; RBX1 (IntAct/BioGRID) [PMID 21900206]; RC3H1 (BioGRID) [PMID 30209976]; RDH14 (BioGRID) [PMID 33961781]; RFPL4B (IntAct/BioGRID) [PMID 26186194, 28514442]; RIPK1 (IntAct/BioGRID) [PMID 29955050, 32707033, 35831314]; RIPK2 (BioGRID) [PMID 18079694]; RNF31 (BioGRID) [PMID 27545878]; ROR2 (IntAct/BioGRID) [PMID 28065597, 35384245]; RPL10 (IntAct/BioGRID) [PMID 21900206]; RPLP1 (IntAct/BioGRID) [PMID 21900206]; RPN2 (BioGRID) [PMID 36168628]; RRP1B (IntAct) [PMID 19710015]; RUVBL1 (IntAct) [PMID 14743216]; S100A10 (BioGRID) [PMID 33961781]; SCRN1 (IntAct/BioGRID) [PMID 28514442, 33961781]; SDC3 (BioGRID) [PMID 28675297]; SEH1L (BioGRID) [PMID 33961781]; SERPINA4 (IntAct/BioGRID) [PMID 21900206]; SERPINB2 (IntAct/BioGRID) [PMID 28514442, 33961781]; SFN (IntAct/BioGRID) [PMID 36931259].
TAB1 interacts with SHARPIN (IntAct/BioGRID) [PMID 30561431]; SHMT2 (BioGRID) [PMID 22658674]; SLC44A5 (BioGRID) [PMID 19675569]; SLMAP (IntAct/BioGRID) [PMID 24255178]; SMAD6 (BioGRID/HPRD) [PMID 11737269]; SMAD7 (BioGRID/HPRD) [PMID 11737269, 12589052]; SMURF1 (BioGRID) [PMID 20804422]; SNAI1 (BioGRID) [PMID 29331416]; SNRNP35 (IntAct/BioGRID) [PMID 21900206]; SNX27 (BioGRID) [PMID 34315543]; SOD1 (IntAct/BioGRID) [PMID 29128334]; SPATA2 (BioGRID) [PMID 27307491]; SSX2IP (IntAct/BioGRID) [PMID 26638075]; STK3 (BioGRID) [PMID 36736316]; STK4 (BioGRID) [PMID 36736316]; STK40 (BioGRID) [PMID 28089446]; SULT1C4 (BioGRID) [PMID 33961781]; SYNC (IntAct/BioGRID) [PMID 28514442, 33961781]; TAB2 (IntAct/DIP/BioGRID/HPRD) [PMID 10882101, 12242293, 14670075, 14743216, 16845370, 17626013 and 11 more]; TAB3 (IntAct/BioGRID/HPRD) [PMID 14670075, 14743216, 18021073, 21903422, 27880917, 33961781]; TBL1Y (IntAct/BioGRID) [PMID 28514442]; TH (IntAct/BioGRID) [PMID 28514442]; TIPARP (BioGRID) [PMID 35439318]; TIRAP (BioGRID) [PMID 24084649]; TMEM192 (BioGRID) [PMID 31995728].
TAB1 interacts with TMEM52B (BioGRID) [PMID 26186194]; TMEM74 (BioGRID) [PMID 33961781]; TNF (BioGRID) [PMID 20005846, 27307491, 27545878, 32968279]; TNRC6C (BioGRID) [PMID 29395067]; TOMM20 (IntAct/BioGRID) [PMID 29568061]; TP53 (BioGRID) [PMID 29653964]; TRAF2 (IntAct/DIP/BioGRID/HPRD) [PMID 14743216, 35831314]; TRAF6 (IntAct/BioGRID/HPRD) [PMID 10094049, 10882101, 11518704, 11847341, 12242293, 19112497 and 3 more]; TRIM24 (IntAct/BioGRID) [PMID 24981860]; TRIM26 (BioGRID) [PMID 34017102]; TRIM29 (BioGRID) [PMID 31270148]; TRIM45 (BioGRID) [PMID 36681779]; TRIM67 (BioGRID) [PMID 36215168]; TRIP6 (BioGRID) [PMID 21988832]; TRPC4AP (IntAct/BioGRID) [PMID 21900206]; TSSC4 (IntAct/BioGRID) [PMID 21900206]; TUBA3C (IntAct) [PMID 14743216]; TUBA3D (IntAct) [PMID 14743216]; TUBB (IntAct) [PMID 14743216]; TUBB2B (IntAct) [PMID 14743216]; TUBB4A (IntAct) [PMID 14743216]; TXN (IntAct) [PMID 34237247]; UBA1 (IntAct) [PMID 25260751]; UBC (IntAct/BioGRID) [PMID 16845370, 28190767]; UBE2M (BioGRID) [PMID 28581483].
TAB1 interacts with UBE2N (IntAct) [PMID 25260751]; UBE2O (BioGRID) [PMID 36273042]; UBE2V1 (IntAct) [PMID 25260751]; UBQLN2 (BioGRID) [PMID 33277362]; UFL1 (BioGRID) [PMID 32807901]; URB1 (IntAct/BioGRID) [PMID 21900206]; URI1 (IntAct) [PMID 27505673]; USP10 (BioGRID) [PMID 32382008]; USP15 (BioGRID) [PMID 31903660]; USP18 (BioGRID) [PMID 23825189, 26240016]; VIRMA (BioGRID) [PMID 29507755]; VRK2 (IntAct/HPRD) [PMID 18286207]; VRK3 (BioGRID) [PMID 28927264]; WDCP (IntAct/BioGRID) [PMID 21900206]; WDR83 (BioGRID) [PMID 33961781]; WTAP (BioGRID) [PMID 21988832]; XIAP (BIND/IntAct/BioGRID/HPRD) [PMID 9878061, 11865055, 12048196, 23818254, 27107012, 28414080 and 2 more]; XPO1 (BioGRID) [PMID 26673895]; XPO7 (IntAct/BioGRID) [PMID 21900206]; YAP1 (BioGRID) [PMID 30472188]; YBX1 (IntAct) [PMID 23986595]; YWHAB (IntAct/BioGRID) [PMID 36931259]; YWHAE (IntAct/BioGRID) [PMID 23472066, 36931259]; YWHAG (IntAct/BioGRID/HPRD) [PMID 15324660, 36931259]; YWHAH (IntAct/BioGRID) [PMID 36931259].
TAB1 interacts with YWHAQ (IntAct/BioGRID) [PMID 36931259]; YWHAZ (IntAct/BioGRID) [PMID 36931259]; ZMYM6 (BioGRID) [PMID 33961781]; ZMYND11 (BioGRID) [PMID 9663660]; ZRANB1 (BioGRID) [PMID 35944360].
TAB1 is in a complex with BIRC3 (CORUM) [PMID 20005846]; CDC37 (CORUM) [PMID 14743216]; CHUK (CORUM) [PMID 20005846]; CS (CORUM) [PMID 14743216]; FKBP5 (CORUM) [PMID 14743216]; HSP90AA1 (CORUM) [PMID 14743216]; HSP90AB1 (CORUM) [PMID 14743216]; IKBKB (CORUM) [PMID 20005846]; IKBKG (CORUM) [PMID 20005846]; MAP3K7 (CORUM) [PMID 11460167, 12242293, 12620219, 14687659, 14743216, 15733830 and 2 more]; RBCK1 (CORUM) [PMID 20005846]; RIPK1 (CORUM) [PMID 20005846]; RNF31 (CORUM) [PMID 20005846]; TAB2 (CORUM) [PMID 11460167, 12242293, 12620219, 14743216, 20005846]; TAB3 (CORUM) [PMID 14743216]; TNF (CORUM) [PMID 20005846]; TNFRSF1A (CORUM) [PMID 20005846]; TNIP1 (CORUM) [PMID 20005846]; TRADD (CORUM) [PMID 20005846]; TRAF2 (CORUM) [PMID 20005846].